Organism: Homo sapiens
Source: ChEA3 tissue library, muscle
Content: genes co-expressed with the factor in samples of this tissue

Co-expressed genes (300):
ADAM32, ATXN3, POU5F2, HELB, B4GALNT2, HLA-DQA1, NOPCHAP1, TIGD1, GLB1L3, ARHGAP15, ITK, C12orf76, CLN5, GOLGA2P5, SPATA6L, SERPINA10, MTRFR, GSTO2, ZC3H11D, PDE6A, RP11-646I6.3, ZNF26, SZT2, ERVW-1, GPR83,
NPAP1, ZNF562, RPAP2, ACSM2A, ACSBG1, C4BPB, FCRL1, KYNU, ANKLE1, FCRL5, KLHL6, FAM241A, DDHD1, CYB5R4, PGBD2, CHP2, RP11-484L7.2, CFAP69, DELEC1, CLEC4E, KLF8, SLFN12L, INTU, ZNF37A, TPH2,
TMC2, IKZF3, CCDC30, RP11-124L9.2, HLA-L, CTD-2554C21.2, FBXO15, LCLAT1, ZNF445, ZNF37BP, ADGRF1, HSD17B2, TEX35, FRK, CCDC125, NXNL2, KLRD1, SLC14A2, SLC27A5, SSTR2, TEX9, GCSAML, APOL4, SFT2D2, CD180,
POC1B, GALR1, CEP43, C2orf81, IGFL4, LRRK1, ZNF519, FSIP2, TMEM236, ZDHHC15, WDPCP, IYD, ABHD12B, CPN2, SULT1C5P, CYP3A5, TCAF2, ATP9B, TRAPPC3L, ZNF480, KIR3DX1, GOLGA2P11, RP11-169L17.3, INO80C, AL023806.1,
ZNF493, PLEKHD1, SCG3, ADGRE2, CCDC169, PATE4, ZNF670-ZNF695, CCDC122, RP11-307A17.2, STK33, OLA1P3, CLLU1, NIBAN3, TSPAN19, XKR4, RBM47, ZNF471, TESPA1, RP11-455G16.1, AKR1B15, WHAMMP3, ITPRID1, TTC34, ALPK1, FGF13,
SRD5A1, CYB5R5, RP11-536C10.3, SACK1F, FAM228B, WTIP, ZNF812P, FAM221A, IQCF3, PDE12, EFHC1, POU2AF1, CDKL5, RP11-386I23.1, KIAA1328, RP11-749H20.3, MIPOL1, UGT1A1, NPFFR1, CTD-2311M21.2, SULT1B1, RP11-226E21.4, ANXA13, SFXN2, RP11-10O17.1,
UNC80, ODF2L, FAM47E, KPNA5, PCDHA4, ZSCAN30, WHAMMP2, FMO5, CYP46A1, VNN3P, CA5B, SEPTIN14, RP11-308D16.2, ATP10B, ACSM6, FOXL2NB, AC008072.1, EPPIN, ANKRD36BP2, DPY19L2P2, HINFP, DYNAP, UTS2B, ASTN2, OR7D2,
IGSF6, ZNF506, OPHN1, SHC4, BLOC1S6, MAB21L3, FNTA, XRCC2, CA5A, B3GAT1, ZNF347, LAX1, ACSM2B, RILPL2, SCN1A, CCDC148, ZNF200, MMS22L, RP11-44F14.1, ALG11, RAD51D, KIF6, CCDC144A, PARP15, RASEF,
TMPRSS4, EFCAB3, HYKK, ADAMTSL3, TMEM212, RDH16, MTO1, EFCAB6, ASB3, KIAA2012, FCAR, SMAD2, C12orf60, ZC3H12D, RGR, GVQW1, CTCFL, PRDM7, ADH4, ZNF793, AC073065.3, SUCLG2P4, ORC4, GK5, RP11-74M13.4,
CSPG4P12, ZNF780A, AP002962.1, SLC35E3, FAM135B, KCNV1, POTEC, FRRS1L, TPK1, FBXO24, HTN1, SLC26A8, IL10, FAM3B, SPEF2, EYS, SIGLEC8, CD226, TMEM45A, MAGI2, C8orf34, TBC1D32, CHST12, CCDC144BP, SLC6A20,
OPRM1, TMEM154, NTRK3, CSMD3, MCF2L2, SCIN, REDIC1, SCART1, TBC1D8B, TOGARAM2, LRRC57, SLC22A25, NUDT16L2P, RPS6KA5, CECR7, SHISA9, GYG2P1, KSR2, ZNF470, MOBP, FTO, RP11-47I22.4, RP11-453N18.1, ST8SIA1, CRYBB2P1,
ZNF788P, FAM227A, RP11-153M7.3, PDZD9, C4orf36, HTRA4, METTL21A, LINC02898, KMO, ZNF224, ZKSCAN3, OR11A1, FCRL3, CFAP54, RP11-111M22.2, LECT2, CCSER1, PLA2G4D, TSPAN10, ZBTB8B, CYSLTR1, PPP5D1P, TPTE2P2, ZNF571, CFL1P1

Transcription factor: REL (REL proto-oncogene, NF-kB subunit)
